Disease: Renpenning syndrome
Species: Xenopus tropicalis
Database: Alliance of Genome Resources disease annotations
Description: An intellectual disability that is characterized by small head size (microcephaly), long narrow face, short stature, small testes, and intellectual deficit which follows X-linked inheritance and presents most often in males.
Identifier: DOID:0060179
Synonyms: Golabi-Ito-Hall syndrome; Hamel Cerebropalatocardiac Syndrome; MRX55; MRXS3; MRXS8; Porteous Syndrome
Parent terms: is a syndromic X-linked intellectual disability; is a X-linked recessive disease; is a cerebral palsy
Evidence codes: IEA electronic annotation

Associated genes (1):
- pqbp1 (polyglutamine binding protein 1): implicated via orthology, IEA based on PQBP1 (Hsa), Pqbp1 (Mmu), pqbp-1.1 (Cel)
